Organism: Mus musculus
Source: miEAA, GO Annotations indirect mature

microRNAs (1):
- mmu-miR-324-3p

microRNA set: regulation of dopamine uptake involved in synaptic transmission (GO:0051584)
